KHDC4 (Homo sapiens): relations recorded in curated interaction databases

KHDC4 interacts with APEX1 (BioGRID) [PMID 28986522]; BANP (IntAct/BioGRID) [PMID 32296183]; C14orf119 (IntAct/BioGRID) [PMID 32296183]; CALML3 (IntAct/BioGRID) [PMID 28514442]; CALML5 (IntAct/BioGRID) [PMID 28514442, 33961781]; CDC5L (BioGRID) [PMID 19641227]; CLOCK (BioGRID) [PMID 33961781]; DDA1 (BioGRID) [PMID 37689310]; DNAJC5 (IntAct/BioGRID) [PMID 29997244]; EWSR1 (BioGRID) [PMID 24999758]; EXOC3 (BioGRID) [PMID 21639856]; FGFR3 (IntAct) [PMID 32814053]; GRIN2C (IntAct) [PMID 32814053]; GSN (IntAct) [PMID 32814053]; HNF4A (BIND) [PMID 14988562]; IGHG2 (IntAct) [PMID 28514442]; IGKC (IntAct) [PMID 28514442]; KCNIP3 (IntAct/BioGRID) [PMID 32296183]; MAGEA12 (IntAct/BioGRID) [PMID 26871637]; MOV10 (BioGRID) [PMID 22658674]; NECAP1 (BioGRID) [PMID 26344197]; NRF1 (IntAct/BioGRID) [PMID 32296183]; NUP35 (BioGRID) [PMID 32344865]; NUTF2 (IntAct/BioGRID) [PMID 32296183]; NXF1 (BioGRID) [PMID 22658674].
KHDC4 interacts with PIDD1 (IntAct/BioGRID) [PMID 32296183]; PPP2R5B (BioGRID) [PMID 28514442]; PRKAB2 (IntAct/BioGRID) [PMID 32296183]; PRPF19 (BioGRID) [PMID 19641227]; PRR13 (IntAct/BioGRID) [PMID 32296183]; PSMB1 (IntAct/BioGRID) [PMID 32296183]; PSMD10 (BioGRID) [PMID 28514442]; PUF60 (IntAct/BioGRID) [PMID 25416956, 26871637, 32296183]; QRICH1 (IntAct/BioGRID) [PMID 32296183]; RBM23 (BioGRID) [PMID 32296183]; RBM39 (IntAct/BioGRID) [PMID 25416956, 26871637]; RHOXF2 (IntAct/BioGRID) [PMID 32296183]; RIGI (BioGRID) [PMID 32513696]; S100A7 (IntAct/BioGRID) [PMID 28514442, 33961781]; SAT1 (IntAct/BioGRID) [PMID 32296183]; SERPINB13 (BioGRID) [PMID 33961781]; SERPINB2 (IntAct/BioGRID) [PMID 28514442]; SERPINB5 (IntAct/BioGRID) [PMID 28514442, 33961781]; SF1 (IntAct) [PMID 26420826]; SHMT2 (BioGRID) [PMID 22658674]; SNRNP40 (BioGRID) [PMID 37689310]; SPANXN2 (IntAct/BioGRID) [PMID 32296183]; STARD7 (IntAct/BioGRID) [PMID 26186194, 28514442, 33961781]; TLE3 (BioGRID) [PMID 37689310]; TRIM25 (BioGRID) [PMID 29117863].
KHDC4 interacts with TRIM29 (IntAct/BioGRID) [PMID 28514442, 33961781]; TYMP (IntAct/BioGRID) [PMID 28514442, 33961781]; U2AF2 (IntAct/BioGRID/HPRD) [PMID 16189514, 32296183]; UBE2M (BioGRID) [PMID 26344197]; UBQLN1 (IntAct) [PMID 32814053]; ZDHHC17 (IntAct/BioGRID) [PMID 24705354]; ZRSR2 (IntAct/BioGRID) [PMID 32296183].